VPC cell division variant
Caenorhabditis elegans, WormBase phenotype annotations

Any variation that alters the physical partitioning and separation of a vulval precursor cell into daughter cells compared to control.

Identifier: WBPhenotype:0000345
Parent terms: is a cell division variant
Child terms with annotated genes: VPC cell division precocious (4)

Genes whose perturbation gives this phenotype (9):
- lin-35 (Retinoblastoma-like protein homolog lin-35): (RNAi) WBPaper00031331
- sop-3 (Mediator complex subunit 1;Mediator of RNA polymerase II transcription subunit 1.1): (RNAi) WBPaper00031331
- cdk-8 (Cyclin-dependent kinase 8): (RNAi) WBPaper00031331
- cdc-14 (Tyrosine-protein phosphatase cdc-14): (allele) WBPaper00024303; (allele) WBPaper00039834
- vex-1: (allele) WB:WBVar00248940
- cki-1 (Cyclin-dependent kinase inhibitor 1): (RNAi) WBPaper00003201
- dpy-22 (Mediator of RNA polymerase II transcription subunit 12): (RNAi) WBPaper00031331
- zen-4 (Kinesin-like protein): (allele) WBPaper00039834
- elac-2 (Zinc phosphodiesterase ELAC protein 2 homolog;ribonuclease Z): (RNAi) WBPaper00006401

Further genes annotated to more specific terms (3):
- cki-2 (Cyclin-dependent kinase inhibitor domain-containing protein)
- hbl-1 (C2H2-type domain-containing protein;Hunchback-like protein)
- lin-42 (PAS domain-containing protein;Period protein homolog lin-42)
